snRNA transcription by RNA polymerase II (GO:0042795)
Homo sapiens, miEAA, GO Annotations indirect mature

microRNAs (146):
hsa-miR-1183, hsa-miR-1197, hsa-miR-1238-3p, hsa-miR-124-3p, hsa-miR-1247-3p, hsa-miR-1271-3p, hsa-miR-1277-5p, hsa-miR-128-3p, hsa-miR-130a-3p, hsa-miR-130b-3p, hsa-miR-1321, hsa-miR-142-3p, hsa-miR-144-3p, hsa-miR-1468-3p, hsa-miR-149-3p, hsa-miR-15b-3p, hsa-miR-17-3p, hsa-miR-1827, hsa-miR-186-5p, hsa-miR-1910-3p, hsa-miR-192-5p, hsa-miR-199a-3p, hsa-miR-19a-3p, hsa-miR-19b-3p, hsa-miR-2113,
hsa-miR-214-5p, hsa-miR-215-5p, hsa-miR-216a-3p, hsa-miR-218-2-3p, hsa-miR-218-5p, hsa-miR-219b-3p, hsa-miR-2467-3p, hsa-miR-26b-5p, hsa-miR-27a-3p, hsa-miR-27a-5p, hsa-miR-27b-3p, hsa-miR-29b-2-5p, hsa-miR-301a-3p, hsa-miR-301b-3p, hsa-miR-302f, hsa-miR-3065-5p, hsa-miR-30c-5p, hsa-miR-3117-3p, hsa-miR-3131, hsa-miR-3153, hsa-miR-3160-3p, hsa-miR-33a-3p, hsa-miR-34b-3p, hsa-miR-3612, hsa-miR-3614-5p,
hsa-miR-365a-5p, hsa-miR-365b-5p, hsa-miR-3666, hsa-miR-3681-3p, hsa-miR-375-3p, hsa-miR-377-5p, hsa-miR-3976, hsa-miR-409-3p, hsa-miR-423-3p, hsa-miR-4257, hsa-miR-4267, hsa-miR-4268, hsa-miR-4270, hsa-miR-4295, hsa-miR-4327, hsa-miR-4441, hsa-miR-4475, hsa-miR-4487, hsa-miR-4494, hsa-miR-454-3p, hsa-miR-455-3p, hsa-miR-4649-3p, hsa-miR-4668-5p, hsa-miR-4671-3p, hsa-miR-4722-5p,
hsa-miR-4728-5p, hsa-miR-4734, hsa-miR-4739, hsa-miR-4742-3p, hsa-miR-4753-5p, hsa-miR-4756-5p, hsa-miR-4768-3p, hsa-miR-496, hsa-miR-5004-5p, hsa-miR-5092, hsa-miR-5186, hsa-miR-541-3p, hsa-miR-544a, hsa-miR-548aj-5p, hsa-miR-548av-3p, hsa-miR-548aw, hsa-miR-548az-5p, hsa-miR-548f-5p, hsa-miR-548g-3p, hsa-miR-548g-5p, hsa-miR-548n, hsa-miR-548t-5p, hsa-miR-548x-5p, hsa-miR-550a-3-5p, hsa-miR-550a-5p,
hsa-miR-556-3p, hsa-miR-558, hsa-miR-564, hsa-miR-567, hsa-miR-584-5p, hsa-miR-6073, hsa-miR-6086, hsa-miR-611, hsa-miR-6134, hsa-miR-6499-3p, hsa-miR-650, hsa-miR-6500-3p, hsa-miR-6511a-5p, hsa-miR-6514-3p, hsa-miR-6516-5p, hsa-miR-654-5p, hsa-miR-659-3p, hsa-miR-665, hsa-miR-670-3p, hsa-miR-6733-5p, hsa-miR-6736-3p, hsa-miR-6738-3p, hsa-miR-6739-5p, hsa-miR-6746-5p, hsa-miR-6754-5p,
hsa-miR-6767-3p, hsa-miR-6768-3p, hsa-miR-6771-5p, hsa-miR-6777-3p, hsa-miR-6785-5p, hsa-miR-6807-5p, hsa-miR-6808-5p, hsa-miR-6811-3p, hsa-miR-6877-5p, hsa-miR-6883-5p, hsa-miR-6893-5p, hsa-miR-7-1-3p, hsa-miR-7-2-3p, hsa-miR-7160-5p, hsa-miR-744-5p, hsa-miR-758-5p, hsa-miR-769-3p, hsa-miR-7706, hsa-miR-7977, hsa-miR-940, hsa-miR-98-5p
